Gene set: RNA degradation
Species: Saccharomyces cerevisiae
Database: YeastEnrichr library KEGG 2019
Set type: genes taking part in a curated pathway

Genes (62):
- ENO2 (phosphopyruvate hydratase ENO2)
- CCR4 (CCR4-NOT core exoribonuclease subunit CCR4)
- MOT2 (CCR4-NOT core ubiquitin-protein ligase subunit MOT2)
- CAF16 (putative ATP-binding cassette family ATPase CAF16)
- SKI3 (SKI complex subunit tetratricopeptide repeat protein SKI3)
- SSC1 (Hsp70 family ATPase SSC1)
- LSM7 (Sm-like protein LSM7)
- LSM6 (U4/U6-U5 snRNP complex subunit LSM6)
- ENO1 (phosphopyruvate hydratase ENO1)
- CSL4 (exosome non-catalytic core subunit CSL4)
- RRP40 (exosome non-catalytic core subunit RRP40)
- SKI7 (Ski7p)
- MTR3 (exosome non-catalytic core subunit MTR3)
- POP2 (CCR4-NOT core DEDD family RNase subunit POP2)
- NOT3 (CCR4-NOT core subunit NOT3)
- LSM2 (Sm-like protein LSM2)
- RRP43 (exosome non-catalytic core subunit RRP43)
- CDC36 (CCR4-NOT core subunit CDC36)
- NOT5 (CCR4-NOT core subunit NOT5)
- SKI2 (SKI complex RNA helicase subunit SKI2)
- SKI6 (exosome non-catalytic core subunit SKI6)
- EDC3 (Edc3p)
- AIR1 (TRAMP complex RNA-binding subunit)
- LSM4 (U6 snRNA complex subunit LSM4)
- LSM8 (U4/U6-U5 snRNP complex subunit LSM8)
- RRP45 (exosome non-catalytic core subunit RRP45)
- LSM5 (RNA-binding protein LSM5)
- CAF120 (Caf120p)
- LSM1 (Lsm1p)
- DCP1 (Dcp1p)
- SSQ1 (Hsp70 family ATPase SSQ1)
- AIR2 (TRAMP complex RNA-binding subunit)
- DCS1 (5'-(N(7)-methyl 5'-triphosphoguanosine)-(mRNA) diphosphatase)
- PAP2 (non-canonical poly(A) polymerase PAP2)
- TRF5 (non-canonical poly(A) polymerase TRF5)
- PFK1 (6-phosphofructokinase subunit alpha)
- RRP46 (exosome non-catalytic core subunit RRP46)
- ERR3 (phosphopyruvate hydratase ERR3)
- ERR2 (phosphopyruvate hydratase ERR2)
- MTR4 (ATP-dependent RNA helicase MTR4)
- PAN3 (PAN-complex poly(A)-binding subunit PAN3)
- SKG3 (Skg3p)
- PAN2 (poly(A)-specific ribonuclease)
- MPP6 (Mpp6p)
- CAF40 (CCR4-NOT core subunit CAF40)
- DIS3 (exosome catalytic subunit DIS3)
- PFK2 (6-phosphofructokinase subunit beta)
- SKI8 (SKI complex subunit WD repeat protein SKI8)
- ERR1 (phosphopyruvate hydratase ERR1)
- RRP6 (exosome nuclease subunit RRP6)
- PAT1 (deadenylation-dependent mRNA-decapping factor PAT1)
- RRP42 (exosome non-catalytic core subunit RRP42)
- DCP2 (decapping enzyme complex catalytic subunit)
- RRP4 (exosome non-catalytic core subunit RRP4)
- LSM3 (U4/U6-U5 snRNP complex subunit LSM3)
- DHH1 (DExD/H-box ATP-dependent RNA helicase DHH1)
- XRN1 (chromatin-binding exonuclease XRN1)
- PAB1 (polyadenylate-binding protein)
- RAT1 (ssRNA exonuclease RAT1)
- HSP60 (chaperone ATPase HSP60)
- CDC39 (CCR4-NOT core subunit CDC39)
- LRP1 (Lrp1p)
